# GNA12

Organism: Homo sapiens
Source: miEAA, miRTarBase mature

microRNAs (24):
- hsa-miR-211-3p
- hsa-miR-432-5p
- hsa-miR-335-5p
- hsa-miR-1266-5p
- hsa-miR-4441
- hsa-miR-23b-3p
- hsa-miR-7-5p
- hsa-miR-93-5p
- hsa-miR-8087
- hsa-miR-4270
- hsa-miR-4518
- hsa-miR-9500
- hsa-miR-6754-5p
- hsa-miR-1305
- hsa-miR-218-5p
- hsa-miR-335-3p
- hsa-miR-149-5p
- hsa-miR-4424
- hsa-miR-3664-3p
- hsa-miR-124-3p
- hsa-miR-98-5p
- hsa-miR-4309
- hsa-miR-4653-3p
- hsa-miR-3198
